microRNA set: RP1-20B21.4
Species: Homo sapiens
Database: miEAA, NPInter precursor

microRNAs (1):
hsa-mir-30c-1
